Organism: Homo sapiens
Source: Enrichr library GWAS Catalog 2025
Set type: genes mapped to variants associated with a trait
Resource: https://www.ebi.ac.uk/gwas

Genes (26):
SYNPR, TBL1Y, AMPD1, NRAS, CDH10, BCAS2, CSDE1, CDH9, UTY, TAS2R1, NEDD1, ESRRG, PARD3B, SNX29, DENND2C, TAF1C, TRIM33, NFIA, ASIC2, TENM2, KDM5D, PPP2R5C, SEMA5A, DDX3Y, EIF1AY,
MACROD2

Set: AUTISM
